Gene set: condensed nuclear chromosome, centromeric region (GO:0000780)
Species: Danio rerio
Database: FishEnrichr library GO Cellular Component 2018
Set type: genes annotated to a Gene Ontology cellular component

Genes (9):
- ndc80 (NDC80 kinetochore complex component)
- bub1bb (BUB1 mitotic checkpoint serine/threonine kinase Bb)
- aurka (aurora kinase A)
- si:ch211-161h7
- mis18bp1 (MIS18 binding protein 1)
- bub1 (BUB1 mitotic checkpoint serine/threonine kinase)
- nuf2 (UF2 component of NDC80 kinetochore complex)
- bub1ba (BUB1 mitotic checkpoint serine/threonine kinase Ba)
- aurkb (aurora kinase B)
